Organism: Homo sapiens
Source: miEAA, GO Annotations indirect mature

microRNAs (247):
hsa-miR-4708-3p, hsa-miR-4722-3p, hsa-miR-4283, hsa-miR-5011-5p, hsa-miR-590-3p, hsa-miR-3155a, hsa-miR-3175, hsa-miR-4441, hsa-miR-100-5p, hsa-miR-613, hsa-miR-4270, hsa-miR-6888-5p, hsa-miR-185-5p, hsa-miR-3927-3p, hsa-miR-513c-3p, hsa-miR-4279, hsa-miR-384, hsa-miR-203a-3p, hsa-miR-3943, hsa-miR-4775, hsa-miR-3646, hsa-miR-5585-3p, hsa-miR-1305, hsa-miR-196b-5p, hsa-miR-4784,
hsa-miR-588, hsa-miR-5787, hsa-miR-1909-3p, hsa-miR-4640-3p, hsa-miR-4714-3p, hsa-miR-6505-5p, hsa-miR-1296-3p, hsa-miR-548x-5p, hsa-miR-208b-3p, hsa-miR-4492, hsa-miR-2110, hsa-miR-146a-3p, hsa-miR-8082, hsa-miR-548g-5p, hsa-miR-586, hsa-miR-6857-5p, hsa-miR-760, hsa-miR-6511b-5p, hsa-miR-4505, hsa-miR-8057, hsa-miR-6810-5p, hsa-miR-192-5p, hsa-miR-6801-3p, hsa-miR-206, hsa-miR-6780b-3p,
hsa-miR-133b, hsa-miR-410-3p, hsa-miR-548f-5p, hsa-miR-4699-3p, hsa-miR-10a-5p, hsa-miR-6727-3p, hsa-miR-548aj-5p, hsa-miR-6722-3p, hsa-miR-6752-3p, hsa-miR-190a-3p, hsa-miR-1343-5p, hsa-miR-6516-5p, hsa-miR-4780, hsa-miR-4770, hsa-miR-204-5p, hsa-miR-377-5p, hsa-miR-6803-3p, hsa-miR-1-3p, hsa-miR-6875-3p, hsa-miR-4537, hsa-miR-4282, hsa-miR-1976, hsa-miR-4299, hsa-miR-4487, hsa-miR-129-5p,
hsa-miR-6778-5p, hsa-miR-4683, hsa-miR-6823-5p, hsa-miR-494-3p, hsa-miR-7850-5p, hsa-miR-6511a-5p, hsa-miR-6811-5p, hsa-miR-1825, hsa-miR-3622a-5p, hsa-miR-6086, hsa-miR-4524b-3p, hsa-miR-214-3p, hsa-miR-4471, hsa-miR-150-5p, hsa-miR-3606-3p, hsa-miR-5693, hsa-miR-208a-3p, hsa-miR-331-5p, hsa-miR-8059, hsa-miR-7855-5p, hsa-miR-199b-5p, hsa-miR-5006-3p, hsa-miR-4716-5p, hsa-miR-4498, hsa-miR-3135a,
hsa-miR-548aw, hsa-miR-6847-5p, hsa-miR-4755-5p, hsa-miR-6822-3p, hsa-miR-6831-5p, hsa-miR-599, hsa-miR-3155b, hsa-miR-124-3p, hsa-miR-1468-3p, hsa-miR-4421, hsa-miR-4313, hsa-miR-6763-5p, hsa-miR-3148, hsa-miR-4534, hsa-miR-4655-5p, hsa-miR-455-3p, hsa-miR-4748, hsa-miR-199a-5p, hsa-miR-6895-3p, hsa-miR-4425, hsa-miR-4795-5p, hsa-miR-486-3p, hsa-miR-1910-3p, hsa-miR-6825-5p, hsa-miR-6791-5p,
hsa-miR-5681b, hsa-miR-5582-5p, hsa-miR-3187-3p, hsa-miR-7-1-3p, hsa-miR-500a-5p, hsa-miR-4632-3p, hsa-miR-4778-3p, hsa-miR-210-3p, hsa-miR-6124, hsa-miR-4257, hsa-miR-6514-5p, hsa-miR-6509-5p, hsa-miR-1827, hsa-miR-4731-3p, hsa-miR-335-5p, hsa-miR-6089, hsa-miR-507, hsa-miR-3685, hsa-miR-6864-5p, hsa-miR-4801, hsa-miR-19a-3p, hsa-miR-6748-3p, hsa-miR-761, hsa-miR-5699-3p, hsa-miR-6873-3p,
hsa-miR-450a-2-3p, hsa-miR-4701-5p, hsa-miR-3619-5p, hsa-miR-4668-3p, hsa-miR-6795-3p, hsa-miR-6810-3p, hsa-miR-6754-5p, hsa-miR-548s, hsa-miR-296-3p, hsa-miR-651-3p, hsa-miR-4294, hsa-miR-6778-3p, hsa-miR-3150b-3p, hsa-miR-7975, hsa-miR-136-3p, hsa-miR-4489, hsa-miR-6817-3p, hsa-miR-6846-3p, hsa-miR-4763-3p, hsa-miR-582-3p, hsa-miR-8055, hsa-miR-1281, hsa-miR-501-5p, hsa-miR-5571-3p, hsa-miR-186-3p,
hsa-miR-920, hsa-miR-122-5p, hsa-miR-4464, hsa-miR-6088, hsa-miR-6747-3p, hsa-miR-133a-3p, hsa-miR-181d-3p, hsa-miR-512-3p, hsa-miR-4746-3p, hsa-miR-3147, hsa-miR-3938, hsa-miR-3978, hsa-miR-4755-3p, hsa-miR-623, hsa-miR-4423-3p, hsa-miR-4309, hsa-miR-1207-5p, hsa-miR-762, hsa-miR-197-3p, hsa-miR-9-5p, hsa-miR-657, hsa-miR-3160-5p, hsa-miR-143-3p, hsa-miR-3924, hsa-miR-1233-3p,
hsa-miR-3198, hsa-miR-212-3p, hsa-miR-29a-3p, hsa-miR-5001-5p, hsa-miR-6721-5p, hsa-miR-5591-5p, hsa-miR-557, hsa-miR-3124-3p, hsa-miR-484, hsa-miR-3191-3p, hsa-miR-6832-5p, hsa-miR-5589-3p, hsa-miR-4524a-3p, hsa-miR-6499-3p, hsa-miR-4300, hsa-miR-196a-5p, hsa-miR-4781-3p, hsa-miR-3161, hsa-miR-4766-5p, hsa-miR-19b-3p, hsa-miR-329-5p, hsa-miR-4708-5p, hsa-miR-939-5p, hsa-miR-411-5p, hsa-miR-6826-3p,
hsa-miR-4710, hsa-miR-1225-3p, hsa-miR-185-3p, hsa-miR-103a-3p, hsa-miR-7515, hsa-miR-6827-5p, hsa-miR-513a-3p, hsa-miR-211-5p, hsa-miR-6726-5p, hsa-miR-4731-5p, hsa-miR-7106-5p, hsa-miR-4530, hsa-miR-3150a-3p, hsa-miR-1228-3p, hsa-miR-136-5p, hsa-miR-3151-5p, hsa-miR-4435, hsa-miR-2467-3p, hsa-miR-3179, hsa-miR-7110-3p, hsa-miR-6785-3p, hsa-miR-1289

microRNA set: membrane depolarization during cardiac muscle cell action potential (GO:0086012)
